Brain - Cerebellum Female 60-69
Homo sapiens, Enrichr library GTEx Tissues V8 2023

Set type: genes expressed above or below average in a tissue or tissue sample
Resource: https://gtexportal.org/home/

Up-regulated or higher (100):
- STRC (stereocilin)
- SHISA8 (shisa family member 8)
- PPFIA4 (PPFI scaffold protein A4)
- TENM1 (teneurin transmembrane protein 1)
- SLC1A6 (solute carrier family 1 member 6)
- OR1F1 (olfactory receptor family 1 subfamily F member 1)
- ALS2 (alsin Rho guanine nucleotide exchange factor ALS2)
- PVALB (parvalbumin)
- CLVS2 (clavesin 2)
- LCN8 (lipocalin 8)
- SCRT2 (scratch family transcriptional repressor 2)
- PAX6 (paired box 6)
- TMEM132E (transmembrane protein 132E)
- TRPM3 (transient receptor potential cation channel subfamily M member 3)
- CNPY1 (canopy FGF signaling regulator 1)
- AKAIN1 (A-kinase anchor inhibitor 1)
- UNCX (UNC homeobox)
- MEGF11 (multiple EGF like domains 11)
- GRID2 (glutamate ionotropic receptor delta type subunit 2)
- CECR2 (CECR2 histone acetyl-lysine reader)
- CACNA1G (calcium voltage-gated channel subunit alpha1 G)
- KCNC1 (potassium voltage-gated channel subfamily C member 1)
- KCNAB3 (potassium voltage-gated channel subfamily A regulatory beta subunit 3)
- SLC35F4 (solute carrier family 35 member F4)
- ST8SIA5 (ST8 alpha-N-acetyl-neuraminide alpha-2,8-sialyltransferase 5)
- TFAP2E (transcription factor AP-2 epsilon)
- MDGA1 (MAM domain containing glycosylphosphatidylinositol anchor 1)
- WSCD2 (WSC domain sialate O sulfotransferase 2)
- GNG13 (G protein subunit gamma 13)
- TMEM178A (transmembrane protein 178A)
- ZIC3 (Zic family zinc finger 3)
- KLHL3 (kelch like family member 3)
- PRRT2 (proline rich transmembrane protein 2)
- PLEKHD1 (pleckstrin homology and coiled-coil domain containing D1)
- SLC22A31 (solute carrier family 22 member 31)
- OTX2 (orthodenticle homeobox 2)
- FGF17 (fibroblast growth factor 17)
- KCNK9 (potassium two pore domain channel subfamily K member 9)
- CACNG2 (calcium voltage-gated channel auxiliary subunit gamma 2)
- VSX1 (visual system homeobox 1)
- BARHL1 (BarH like homeobox 1)
- GALNT9 (polypeptide N-acetylgalactosaminyltransferase 9)
- CCDC175 (coiled-coil domain containing 175)
- TRIM67 (tripartite motif containing 67)
- PRR35 (proline rich 35)
- IGLON5 (IgLON family member 5)
- NBPF20 (NBPF member 20)
- MYT1 (myelin transcription factor 1)
- FAT2 (FAT atypical cadherin 2)
- SBK1 (SH3 domain binding kinase 1)
- DISP2 (dispatched RND transporter family member 2)
- FUT9 (fucosyltransferase 9)
- CELSR3 (cadherin EGF LAG seven-pass G-type receptor 3)
- XKR7 (XK related 7)
- CACNA1A (calcium voltage-gated channel subunit alpha1 A)
- NPFFR1 (neuropeptide FF receptor 1)
- CARMIL3 (capping protein regulator and myosin 1 linker 3)
- SRRM3 (serine/arginine repetitive matrix 3)
- MCF2L (MCF.2 cell line derived transforming sequence like)
- ZIC2 (Zic family zinc finger 2)
- RGS11 (regulator of G protein signaling 11)
- RAB26 (RAB26, member RAS oncogene family)
- SHF (Src homology 2 domain containing F)
- YPEL4 (yippee like 4)
- ZIC5 (Zic family zinc finger 5)
- GRM4 (glutamate metabotropic receptor 4)
- PRSS51 (serine protease 51)
- SRRM4 (serine/arginine repetitive matrix 4)
- PLK5 (polo like kinase 5 (inactive))
- DAO (D-amino acid oxidase)
- FAM131C (family with sequence similarity 131 member C)
- ARHGEF33 (Rho guanine nucleotide exchange factor 33)
- PKD1 (polycystin 1, transient receptor potential channel interacting)
- ABCG4 (ATP binding cassette subfamily G member 4)
- NKX6-3 (NK6 homeobox 3)
- VAX2 (ventral anterior homeobox 2)
- TRIM11 (tripartite motif containing 11)
- EN2 (engrailed homeobox 2)
- GRIN2C (glutamate ionotropic receptor NMDA type subunit 2C)
- ZIC4 (Zic family zinc finger 4)
- TNFRSF25 (TNF receptor superfamily member 25)
- SKOR1 (SKI family transcriptional corepressor 1)
- LHX1 (LIM homeobox 1)
- TLX3 (T cell leukemia homeobox 3)
- TMC2 (transmembrane channel like 2)
- CKMT1B (creatine kinase, mitochondrial 1B)
- BARHL2 (BarH like homeobox 2)
- GOLGA7B (golgin A7 family member B)
- TRIM9 (tripartite motif containing 9)
- IFNA8 (interferon alpha 8)
- TMEM145 (transmembrane protein 145)
- ZNF382 (zinc finger protein 382)
- RBFOX3 (RNA binding fox-1 homolog 3)
- ZFYVE28 (zinc finger FYVE-type containing 28)
- TMEM266 (transmembrane protein 266)
- CRTAM (cytotoxic and regulatory T cell molecule)
- NEUROD1 (neuronal differentiation 1)
- TMEM151B (transmembrane protein 151B)
- MTCL1 (microtubule crosslinking factor 1)
- MMP24 (matrix metallopeptidase 24)
